nalidixic acid
Homo sapiens, DSigDB

Evidence: ChEMBL activity

Targets (2):
- BAZ2B (bromodomain adjacent to zinc finger domain 2B): Potency 79432.8 nM
- EHMT2 (euchromatic histone lysine methyltransferase 2): Potency 8912.5 nM
